Gene list: GOBP_BIOLOGICAL_PROCESS_INVOLVED_IN_SYMBIOTIC_INTERACTION
Species: Homo sapiens
Database: MSigDB 2026.2.Hs, GO biological process
Description: biological process involved in symbiotic interaction
Exact source: GO:0044403

Members (132):
- ACE2 (angiotensin converting enzyme 2)
- ACP2 (acid phosphatase 2, lysosomal)
- AGTR1 (angiotensin II receptor type 1)
- ARL8B (ARF like GTPase 8B)
- AVP (arginine vasopressin)
- AVPR1B (arginine vasopressin receptor 1B)
- AXL (AXL receptor tyrosine kinase)
- BPIFA1 (BPI fold containing family A member 1)
- BSG (basigin (Ok blood group))
- BST2 (bone marrow stromal cell antigen 2)
- CAV1 (caveolin 1)
- CAV2 (caveolin 2)
- CBL (Cbl proto-oncogene)
- CCR5 (C-C motif chemokine receptor 5)
- CD209 (CD209 molecule)
- CD4 (CD4 molecule)
- CD55 (CD55 molecule (Cromer blood group))
- CD81 (CD81 molecule)
- CH25H (cholesterol 25-hydroxylase)
- CHMP1A (charged multivesicular body protein 1A)
- CHMP1B (charged multivesicular body protein 1B)
- CHMP2A (charged multivesicular body protein 2A)
- CHMP2B (charged multivesicular body protein 2B)
- CHMP3 (charged multivesicular body protein 3)
- CHMP4A (charged multivesicular body protein 4A)
- CHMP4B (charged multivesicular body protein 4B)
- CHMP4BP1 (charged multivesicular body protein 4B pseudogene 1)
- CHMP4C (charged multivesicular body protein 4C)
- CHMP5 (charged multivesicular body protein 5)
- CHMP6 (charged multivesicular body protein 6)
- CHMP7 (charged multivesicular body protein 7)
- CLDN1 (claudin 1)
- CLDN6 (claudin 6)
- CLDN9 (claudin 9)
- CLEC4G (C-type lectin domain family 4 member G)
- CLEC4M (C-type lectin domain family 4 member M)
- CLEC5A (C-type lectin domain containing 5A)
- CR2 (complement C3d receptor 2)
- CTSB (cathepsin B)
- CTSL (cathepsin L)
- CXCL8 (C-X-C motif chemokine ligand 8)
- CXCR4 (C-X-C motif chemokine receptor 4)
- CYSRT1 (cysteine rich tail 1)
- DAG1 (dystroglycan 1)
- DDB1 (damage specific DNA binding protein 1)
- DPP4 (dipeptidyl peptidase 4)
- DYNLT1 (dynein light chain Tctex-type 1)
- EPS15 (epidermal growth factor receptor pathway substrate 15)
- EXOC2 (exocyst complex component 2)
- EXOC7 (exocyst complex component 7)
- FBLN1 (fibulin 1)
- FMR1 (fragile X messenger ribonucleoprotein 1)
- FN1 (fibronectin 1)
- FUCA2 (alpha-L-fucosidase 2)
- FURIN (furin, paired basic amino acid cleaving enzyme)
- GAS6 (growth arrest specific 6)
- GPR15 (G protein-coupled receptor 15)
- GRK2 (G protein-coupled receptor kinase 2)
- HAVCR1 (hepatitis A virus cellular receptor 1)
- HMGB1 (high mobility group box 1)
- HS3ST5 (heparan sulfate-glucosamine 3-sulfotransferase 5)
- HSP90AB1 (heat shock protein 90 alpha family class B member 1)
- HSPD1 (heat shock protein family D (Hsp60) member 1)
- HYAL2 (hyaluronidase 2)
- ICAM1 (intercellular adhesion molecule 1)
- IFIT1 (interferon induced protein with tetratricopeptide repeats 1)
- ILF3 (interleukin enhancer binding factor 3)
- INHBB (inhibin subunit beta B)
- INSR (insulin receptor)
- ITCH (itchy E3 ubiquitin protein ligase)
- ITGAV (integrin subunit alpha V)
- ITGB3 (integrin subunit beta 3)
- JPT2 (Jupiter microtubule associated homolog 2)
- KPNA2 (karyopherin subunit alpha 2)
- KPNA6 (karyopherin subunit alpha 6)
- KRT6A (keratin 6A)
- LGALS1 (galectin 1)
- LGALS9 (galectin 9)
- LRP1 (LDL receptor related protein 1)
- LRP4 (LDL receptor related protein 4)
- LRRC15 (leucine rich repeat containing 15)
- LTF (lactotransferrin)
- MUC5B (mucin 5B, oligomeric mucus/gel-forming)
- MYH10 (myosin heavy chain 10)
- MYH9 (myosin heavy chain 9)
- NECTIN1 (nectin cell adhesion molecule 1)
- NECTIN2 (nectin cell adhesion molecule 2)
- NECTIN3 (nectin cell adhesion molecule 3)
- NECTIN4 (nectin cell adhesion molecule 4)
- NMT2 (N-myristoyltransferase 2)
- NPC1 (NPC intracellular cholesterol transporter 1)
- NRP1 (neuropilin 1)
- P4HB (prolyl 4-hydroxylase subunit beta)
- PC (pyruvate carboxylase)
- PHB1 (prohibitin 1)
- PIKFYVE (phosphoinositide kinase, FYVE-type zinc finger containing)
- PLG (plasminogen)
- PLSCR1 (phospholipid scramblase 1)
- PPIA (peptidylprolyl isomerase A)
- PPID (peptidylprolyl isomerase D)
- PVR (PVR cell adhesion molecule)
- RAB7A (RAB7A, member RAS oncogene family)
- RNASEK (ribonuclease K)
- SCARB1 (scavenger receptor class B member 1)
- SIGLEC1 (sialic acid binding Ig like lectin 1)
- SIVA1 (SIVA1 apoptosis inducing factor)
- SLAMF1 (signaling lymphocytic activation molecule family member 1)
- SLC20A2 (solute carrier family 20 member 2)
- SLC3A2 (solute carrier family 3 member 2)
- SLC7A1 (solute carrier family 7 member 1)
- SMPD1 (sphingomyelin phosphodiesterase 1)
- SRC (SRC proto-oncogene, non-receptor tyrosine kinase)
- TMPRSS2 (transmembrane serine protease 2)
- TMPRSS4 (transmembrane serine protease 4)
- TPCN1 (two pore segment channel 1)
- TPCN2 (two pore segment channel 2)
- TRIM15 (tripartite motif containing 15)
- TRIM62 (tripartite motif containing 62)
- TSG101 (tumor susceptibility 101)
- TYRO3 (TYRO3 protein tyrosine kinase)
- VAMP8 (vesicle associated membrane protein 8)
- VAPA (VAMP associated protein A)
- VAPB (VAMP associated protein B and C)
- VLDLR (very low density lipoprotein receptor)
- VPS37B (VPS37B subunit of ESCRT-I)
- VPS4A (vacuolar protein sorting 4 homolog A)
- VPS4B (vacuolar protein sorting 4 homolog B)
- WWP1 (WW domain containing E3 ubiquitin protein ligase 1)
- WWP2 (WW domain containing E3 ubiquitin protein ligase 2)
- XPR1 (xenotropic and polytropic retrovirus receptor 1)
- ZNF502 (zinc finger protein 502)
- ZNF639 (zinc finger protein 639)
